regulation of erythrocyte differentiation
Danio rerio, Gene Ontology annotations

Any process that modulates the frequency, rate or extent of erythrocyte differentiation.

Identifier: GO:0045646
Synonyms: regulation of RBC differentiation; regulation of red blood cell differentiation
Parent terms: is a regulation of myeloid cell differentiation
Regulates: regulates erythrocyte differentiation
Child terms with annotated genes: regulation of primitive erythrocyte differentiation (3); negative regulation of erythrocyte differentiation (1); positive regulation of erythrocyte differentiation (1)
Aspect: biological process
Evidence codes: IBA biological aspect of ancestor

Genes annotated directly (1):
- p4htmb (prolyl 4-hydroxylase, transmembrane b): involved in, IBA

Further genes annotated to more specific terms (5):
- ddx46 (DEAD-box helicase 46)
- epoa (erythropoietin a)
- klf1 (KLF transcription factor 1)
- nfe2 (nuclear factor, erythroid 2)
- spi1b (Spi-1 proto-oncogene b)
